Organism: Homo sapiens
Source: miEAA, NPInter mature

microRNAs (32):
hsa-miR-106a-3p hsa-miR-106b-3p hsa-miR-130a-3p hsa-miR-130b-3p hsa-miR-17-3p hsa-miR-182-3p hsa-miR-20a-3p hsa-miR-20b-3p hsa-miR-25-3p hsa-miR-301a-3p hsa-miR-301b-3p hsa-miR-302a-3p hsa-miR-302b-3p hsa-miR-302c-3p hsa-miR-302d-3p hsa-miR-302e hsa-miR-3666 hsa-miR-370-3p hsa-miR-372-3p hsa-miR-373-3p hsa-miR-4295 hsa-miR-454-3p hsa-miR-519d-3p hsa-miR-520a-3p hsa-miR-520a-5p
hsa-miR-520b-3p hsa-miR-520c-3p hsa-miR-520d-3p hsa-miR-520d-5p hsa-miR-520e-3p hsa-miR-526b-3p hsa-miR-93-3p

microRNA set: TVP23B
